GO term: regulation of granulocyte chemotaxis
Species: Homo sapiens
Database: Gene Ontology annotations
Description: Any process that modulates the rate, frequency or extent of granulocyte chemotaxis. Granulocyte chemotaxis is the movement of a granulocyte in response to an external stimulus.
Identifier: GO:0071622
Parent terms: is a regulation of leukocyte chemotaxis
Regulates: regulates granulocyte chemotaxis
Child terms with annotated genes: positive regulation of macrophage chemotaxis (19); negative regulation of granulocyte chemotaxis (5); positive regulation of granulocyte chemotaxis (27); regulation of neutrophil chemotaxis (33); regulation of eosinophil chemotaxis (1)
Aspect: biological process
Evidence codes: IBA biological aspect of ancestor; IMP mutant phenotype

Genes annotated directly (1):
- CAMK1D (calcium/calmodulin dependent protein kinase ID): involved in, IMP PMID:15840691; IBA

Further genes annotated to more specific terms (50):
RARRES2, IL34, MOSPD2, PERP, TRPV4, THBS4, DAPK2, C1QBP, CXCL8, CCL21, MSTN, DNM1L, RAC1, CSF1R, EDN1, CMKLR1, CD74, S100A7, CXCL17, MIR223, RAC2, NCKAP1L, MPP1, BST1, RIPOR2,
JAM3, MYO1F, MAPK1, DPP4, CCL5, MDK, TNFSF18, C3AR1, MCU, TNFAIP6, MAPK3, CCL2, CCL19, XCL1, SLIT2, THBS1, AKIRIN1, PTK2, IL23A, C5AR2, CSF1, S100A14, CCR7, C5AR1, TIRAP
